Colobus angolensis: curated Gene Ontology annotations
Source: UniProt-GOA
Evidence codes: ISS sequence or structural similarity

positive regulation of phagocytosis (biological process, GO:0050766)
- APOA2 (Apolipoprotein A-II): involved in, ISS

protein stabilization (biological process, GO:0050821)
- APOA2: involved in, ISS
